Organism: Homo sapiens
Source: miEAA, miRPathDB GO Biological process mature

microRNAs (3):
- hsa-miR-16-5p
- hsa-miR-708-5p
- hsa-miR-96-5p

microRNA set: response to UV-B
